Organism: Homo sapiens
Source: ChEA3 tissue library, retina
Content: genes co-expressed with the factor in samples of this tissue

Co-expressed genes (300):
ILDR2, ZNF704, CSRNP3, LGR4, FAM184B, ZEB2, ADGRL3, PHIP, FRYL, FAT3, PRDM13, LHX9, DENND11, MAGI1, ZNF292, SLCO5A1, TRDMT1, BAZ2B, NBEA, FBXW7, AMER2, PTPRZ1, ZNF385D, THSD7A, TRIM13,
TTC21B, EPHB2, CCDC88A, MED13L, CHD7, TET1, HES5, P2RY1, NEUROG2, UBR5, GLI3, TTC23L, ZBTB10, MYB, KALRN, ASCL1, MEIS1, LRP6, CREB1, SOX4, PTPRG, DST, CPSF6, RGS22, PCM1,
ANKRD20A2P, RFX3, ARHGEF26, HECTD2, SSBP2, SORCS1, FOXP2, ZNF454, DPY19L2, NKTR, WDFY3, MAB21L1, PROKR1, GRIA4, STON2, PHF20L1, STON1, ZBTB37, PRRT4, CREBZF, CXXC4, PLPPR1, ADGRL2, LRRTM3, SRGAP3,
ATF7IP, BHLHE22, STAG1, LCORL, RBM12B, RP11-204M4.1, ZNF608, IGSF9B, EEPD1, MON2, MOB3B, ANGPTL1, ADGRB3, PTPRD, PGAP1, NCAM1, NOTCH1, NWD2, ZNF354C, N4BP2, CNOT6L, GTF2IRD2B, ZC3H12C, PCDHB12, EPC2,
RP11-195B21.3, MARCKS, USP47, ANKRD36, PURG, PAN3, GRIK2, STAG3, ANKRD26P4, NEUROD4, GPM6A, ZNF596, MEGF10, CLVS1, SENP7, HDAC9, NRARP, ZNF84, RPL12P30, ZSCAN23, TMTC2, NR2E1, PCDHB3, PLXNC1, UBN2,
CLASP2, CTD-2517O10.5, ZFP62, MPPED2, STOX2, SCN3A, KLF12, TOP2B, RIPOR2, GRIP1, LRRTM2, ZNF662, SAMTOR, NAA16, ZNF638, CENPC, TFDP2, ZNF300P1, TRIM33, RP11-3B12.4, AP000889.1, CNOT2, NSD3, ZNF248, NIPBL,
DCAF16, PTPRQ, POU2F1, ANKRD20A1, EML4, NHLRC2, RP11-183E9.2, ADGRV1, TIA1, GXYLT1P3, PGBD4P3, N4BP2L2, FUT9, TDRD6, BACH2, CTD-2195M15.1, SF3B1, ZNF117, RP11-488L18.6, SEPSECS, RASGEF1B, TUT4, CNTLN, SNX18P4, EMSY,
NR2C2, PCDHB19P, HEYL, KDM5A, ARHGAP21, ZNF644, CR848007.2, ANKRD36C, DAPK1, SCYL3, AIF1L, QTMAN, GTF2I, ACVR2A, PDS5B, AKT3, RP11-768G7.1, KMT5B, SOX2, RP11-112L18.1, P2RY12, CDH12P2, NRXN1, CROCCP3, RP11-480N24.4,
TNKS, GRIN3A, CRB1, EPHA5, TRIM71, SACS, CRACD, PAG1, RP11-408A13.2, ART3, NRCAM, PLXNA2, DENND4C, KDR, LRRC7, ST18, DLL1, SYT6, ZNF484, C11orf87, NPM1P41, SPINK7, SNRPGP10, RIF1, C2CD5,
LFNG, SEMA5A, SREK1, TMEM161B, RP11-598O12.1, RP11-1023L17.1, PHF14, GRM8, CAND1, ATM, B3GALT2, RP11-295P9.13, POU3F2, ST13P20, ZNF713, FAHD2P1, RPL7L1P8, CTB-179I1.1, KIAA1958, MAEL, MMP16, MVB12B, NSD1, ZNF678, CFL1P7,
SORCS2, TRIM24, WDR33, MSL2, TTC14, PLEKHA1, THAP12P2, CEP97, MATR3, C9orf72, MTERF2, RP11-759A9.2, CCDC14, ZNF250, UNGP3, ZNF660, PCMTD1, RPL17P19, OGA, BTNL2, CNTRL, PRDM1, SP3, ZFP37, CRYBG3,
LRRN3, HMX1, MED23, PAX6, ZMYM2, ERV3-1, IFNK, EIF4EP3, HNRNPH1, RP11-131K17.1, PCDHB18P, AGO4, DMTF1, RP11-648L3.1, PTPRO, EFCAB7, ATAD2B, ZFHX4, PRDM10, ZNF654, REPS1, SCN2A, SFPQ, FAM110B, RSPO2

Transcription factor: RORB (RAR related orphan receptor B)
